# MYT1 (myelin transcription factor 1)

Organism: Homo sapiens
Source: TFLink, small- and large-scale evidence

Targets (7):
GCLC SNCB PRNP PGF ACO1 MCAT SOD1
